Eed (embryonic ectoderm development)
Mus musculus, RegNetwork

Targets (41):
- Cltc (clathrin heavy chain)
- Hsp90ab1 (heat shock protein 90 alpha (cytosolic), class B member 1)
- Rbbp4 (retinoblastoma binding protein 4, chromatin remodeling factor)
- Setx (senataxin)
- Rps15 (ribosomal protein S15)
- Suz12 (SUZ12 polycomb repressive complex 2 subunit)
- Ezh2 (enhancer of zeste 2 polycomb repressive complex 2 subunit)
- Rpl31 (ribosomal protein L31)
- Jarid2 (jumonji and AT-rich interaction domain containing 2)
- Epop (elongin BC and polycomb repressive complex 2 associated protein)
- Hdac1 (histone deacetylase 1)
- Trim35 (tripartite motif-containing 35)
- Eif2s2 (eukaryotic translation initiation factor 2 subunit 2 beta)
- Map4 (microtubule-associated protein 4)
- Lrrfip1 (leucine rich repeat (in FLII) interacting protein 1)
- Stk38 (serine/threonine kinase 38)
- Tubb5 (tubulin, beta 5 class I)
- Rpl15 (ribosomal protein L15)
- H2ac6 (H2A clustered histone 6)
- Psmc1 (protease (prosome, macropain) 26S subunit, ATPase 1)
- Eif2s1 (eukaryotic translation initiation factor 2, subunit 1 alpha)
- Hnrnpab (heterogeneous nuclear ribonucleoprotein A/B)
- Mybbp1a (MYB binding protein (P160) 1a)
- Prmt5 (protein arginine N-methyltransferase 5)
- Rpl19 (ribosomal protein L19)
- Rps3a1 (ribosomal protein S3A1)
- Nanog (Nanog homeobox)
- Eif3f (eukaryotic translation initiation factor 3, subunit F)
- Psmd2 (proteasome (prosome, macropain) 26S subunit, non-ATPase, 2)
- Rplp0 (ribosomal protein lateral stalk subunit P0)
- Rpl7a (ribosomal protein L7A)
- Mtf2 (metal response element binding transcription factor 2)
- Psmd6 (proteasome (prosome, macropain) 26S subunit, non-ATPase, 6)
- Rbbp7 (retinoblastoma binding protein 7, chromatin remodeling factor)
- Rpl3 (ribosomal protein L3)
- Aebp2 (AE binding protein 2)
- Morc3 (microrchidia 3)
- Ezh1 (enhancer of zeste 1 polycomb repressive complex 2 subunit)
- Hsp90aa1 (heat shock protein 90, alpha (cytosolic), class A member 1)
- Actg1 (actin, gamma, cytoplasmic 1)
- Ivns1abp (influenza virus NS1A binding protein)
